fascia adherens
Canis lupus familiaris, Gene Ontology annotations

A cell-cell junction that contains the transmembrane protein N-cadherin, which interacts with identical molecules from neighbouring cells to form a tight mechanical intercellular link; forms a large portion of the intercalated disc, the structure at which myofibrils terminate in cardiomyocytes.

Identifier: GO:0005916
Parent terms: is a cell-cell junction; part of intercalated disc
Aspect: cellular component
Evidence codes: IBA biological aspect of ancestor; IEA electronic annotation

Genes annotated directly (1):
- CTNNA3 (catenin alpha 3): is active in, IBA | located in, IEA

Genes annotated directly: located in, IEA (4):
- NRAP (nebulin related anchoring protein)
- DES (desmin)
- GJA1 (gap junction protein alpha 1)
- CTNNB1 (catenin beta 1)
